Organism: Nakaseomyces glabratus CBS 138
Source: Gene Ontology annotations
Aspect: biological process
Evidence codes: IEA electronic annotation

Genes annotated directly: acts upstream of or within, IEA (7):
- CAGL0E00473g
- CAGL0G06666g
- CAGL0J08250g
- CAGL0J09526g
- CAGL0L00363g
- MSH2 (mismatch repair ATPase MSH2)
- RAD50 (MRX complex DNA-binding subunit)

GO term: gene conversion at mating-type locus
The conversion of the mating-type locus from one allele to another resulting from the recombinational repair of a site-specific double-strand break at the mating-type locus with information from a silent donor sequence. There is no reciprocal exchange of information because the mating-type locus copies information from the donor sequence and the donor sequence remains unchanged.
Identifier: GO:0007534
Synonyms: strand invasion involved in gene conversion at mating-type locus
Parent terms: is a mitotic recombination; is a gene conversion; part of mating type switching
